Organism: Homo sapiens
Source: Enrichr library Rummagene signatures
Set type: gene sets mined from supplementary tables of open-access papers
Resource: https://rummagene.com/

Labelled up (380):
ABHD10 ABHD17A ACO2 AGPAT5 AHI1 AIMP1 AKIRIN1 ANAPC10 AOPEP ARID4B ARID5A ARPC5L ASAH1 ASPHD1 ATF3 ATF4 ATG13 ATP5F1B ATP5MC1 ATP5ME ATP5PB ATP6V1A ATRAID ATXN1 AZI2
BBLN BCAS2 BLOC1S6 BRD1 BRD2 BTG1 BUD31 CALR CAMK2N2 CAMLG CAMSAP1 CAPZA2 CCDC174 CCNK CD99 CDK13 CDKN2AIP CELA3A CELA3B CENPV CHGB CHMP2B CHMP3 CHORDC1 CIRSR
CLDN4 CLEC11A COMT CPT2 CREBZF CRY1 CSNK1E CSTB CTBS CTSL CTSV CUL1 CYCS CYSTM1 DDIT3 DDX1 DDX18 DEDD2 DEF8 DEXI DHDDS DHRS2 DMWD DMXL1 DNAJA2
DNAJB2 DNAJB9 DNAJC8 DOHH DUSP8 DXO EEF2 EGFL7 EGLN2 EHF EIF3D EIF3F EIF3H EIF4A2 EIF5A EIF5AL1 ELF3 ELOVL1 EMC9 ERICH1 ERLEC1 ERP29 ETFRF1 EXOG F10
FAM219B FAM229A FEM1C FGFR1OP2 FLYWCH1 FNBP4 FOXK2 GADD45A GADD45B GANAB GAPDH GCSH GLRX GNG4 GOT1 H2AC4 H2AC8 H2AX HERPUD1 HES6 HINT1 HMGB1 HNRNPC HNRNPCL1 HNRNPCL2
HNRNPCL4 HNRNPD HNRNPF HPS4 HS1BP3 HSP90AA1 HSP90AA4P HSP90AB1 HSP90AB3P HSPA9 IER2 IFT54 IGBP1 IGBP1C IKZF4 ILF2 ILK ING3 INHBA INO80E INPP1 IRAK1 IRF1 ISG20L2 ITPKC
JOSD1 JOSD2 JUN JUND KCTD18 KDSR KIAA1143 KIAA1217 KIF1A KMT2A KRT8 KRTCAP2 LAMTOR1 LAPTM4A LARP6 LOXL1 LSM1 LSM7 LYPLA1 MAEA MAFF MAPRE1 MBP MCUR1 MED30
MFF MGAT4A MIA3 MLF1 MPC1 MPHOSPH8 MRPL22 MRPL4 MRPL47 MRPL57 MRPL9 MRPS31 MT-ND5 MT-ND6 MTRFR N4BP2L1 NAA38 NDFIP2 NDUFA11 NDUFA6 NDUFA7 NDUFAB1 NDUFB4 NDUFB7 NEURL3
NFE2L2 NFKBIZ NFX1 NKAP NOAZFP NOL8 NONO NOP10 NPC1 NUBP2 OPTN OSER1 PA2G4 PAFAH1B1 PALLD PDCD5 PDCD7 PDRG1 PEMT PET100 PHF1 PIGH PKN1 PLEKHF2 PLEKHM1
PLPP5 PNISR PNMA8A POLR2K POPDC3 PPP1R15A PPP1R16A PPT1 PRNP PSMA6 PSMA7 PSMB9 PSMD11 PSMD7 PTMA PTP4A1 PTPRF R3HCC1 RAB11FIP1 RAP2B RBCK1 RBFOX2 RBM11 RBM12B RELB
RHBDD2 RHEB RHOA RHOQ RNASEH1 RNF103-CHMP3 ROMO1 RP9 RPA3 RPL17 RPL23 RPL26 RPL26L1 RPL29 RPL30 RPL36A RPL37 RPL38 RPL39 RPN2 RPS20 RPS23 RPS25 RPS3A RPS6KL1
RPS7 RRAGD RSBN1L RSL24D1 RSRP1 SAR1A SARNP SBNO2 SCAMP4 SCGB2A1 SCGB2A2 SDHAF1 SDHAF3 SDR39U1 SERBP1 SERF2 SERTAD1 SF3B5 SF3B6 SFSWAP SH3RF1 SHB SLC3A2 SNRPA1 SNRPC
SNRPD1 SNTA1 SNU13 SNX19 SPAG9 SPART SRSF7 SSBP1 SSH2 SSR1 STAT3 STK16 STRN3 STX3 STXBP2 SVIP SYF2 SYPL1 TAF11 TAF1D TAF9 TARS1 TBL1XR1 TBL2 TCEAL1
TCEAL9 TCP1 THAP11 TIMM44 TIMP2 TJP2 TMCO1 TMED1 TMEM115 TMEM147 TMEM192 TMEM38B TMEM60 TMEM70 TMEM9B TMSB10 TPM3 TPTEP2-CSNK1E TRAF7 TRAK1 TRIM52 TRIR TRMO TRMT112 TSPAN33
TUFM TULP3 TXN TXNIP U2AF1 UBE2D2 UBE2Q1 UBXN4 UPP1 UROD USP16 USP3 VDAC2 VKORC1 WDR83OS WHAMM XPC ZBTB20 ZBTB38 ZDHHC12 ZFAND2A ZFHX3 ZFR2 ZMYND8 ZNF267
ZNF277 ZNF281 ZNF428 ZNF706 ZNF791

Set: PMC9483809-mmc9.xlsx-Up-regulated T1D - Up-regulated-Gene Symbol
Study: PMC9483809
